microRNA set: GO0019827 stem cell maintenance
Species: Rattus norvegicus
Database: miEAA, miRWalk GO mature

microRNAs (3):
rno-miR-146a-5p, rno-miR-214-3p, rno-miR-494-3p
